GTP cyclohydrolase binding (GO:0044549)
Homo sapiens, miEAA, GO Annotations indirect mature

microRNAs (1):
- hsa-miR-92a-3p
